# regulation of histone modification (GO:0031056)

Organism: Caenorhabditis elegans
Source: WormEnrichr library GO Biological Process GeneRIF Predicted zscore
Set type: genes predicted for the term from their co-expression with genes already linked to it

Genes (200):
apc-1, rmh-1, icp-1, fcd-2, zyg-9, mex-5, npp-3, athp-2, xpo-1, K09E3.7, imb-2, bltp-2, mcm-4, F46B6.5, mtm-3, npp-21, apr-1, hop-1, snpc-4, tbp-1, snpc-1.2, F55A11.4, smc-4, drsh-1, oops-1,
mcm-10, F26G1.1, srgp-1, ccep-97, npp-8, smc-6, H04D03.2, samp-1, act-2, ergo-1, ifet-1, npp-6, pole-1, daf-18, tbc-2, zif-1, hira-1, scc-1, him-1, set-24, C50F2.2, apc-17, sin-3, aspm-1, npp-15,
ulp-2, aap-1, duo-3, meg-2, C08F8.3, patr-1, smc-5, snpc-1.4, fsn-1, npp-10, puf-6, har-2, ubr-5, cfp-1, brf-1, wdr-5.3, trcs-2, wee-1.3, pash-1, nmy-2, mcm-2, C13G5.2, rif-1.1, smgl-2, meg-3,
lin-54, athp-1, lex-1, citk-2, pgap-1, pig-1, ctf-4, wago-1, kin-18, pqn-59, R119.1, Y106G6H.6, usip-1, hrpk-2, sur-2, meg-4, dna-2, eri-1, gldr-2, usp-46, mes-1, mex-6, F10E9.3, B0205.9, mcm-3,
mut-7, plk-1, dom-3, rcor-1, smc-3, mel-28, emb-5, set-5, mcm-7, ect-2, gld-3, efl-1, meg-1, mre-11, orc-4, fbxa-206, F41G3.6, fem-3, ythc-2, Y77E11A.7, mbtr-1, unc-71, prp-8, pold-1, dog-1,
hcp-1, ztf-8, zyg-12, ubq-1, dnj-5, F23D12.2, C28A5.1, C50B6.3, alg-5, ulp-1, W06B4.1, msh-6, picc-1, npp-14, F48A11.4, C50E3.5, him-17, aka-1, mes-4, dcap-2, vps-39, gsox-1, ani-1, hsr-9, bath-2,
cyk-4, mip-2, D1044.6, dsb-2, lag-1, gla-3, nemp-1, sun-1, top-2, Y24F12A.1, bath-42, dscc-1, tbg-1, gon-4, tcab-1, gon-14, sumv-1, cdc-25.1, Y119C1A.1, tlk-1, dsh-2, nasp-2, ints-7, Y48G1C.8, rga-3,
drp-1, spd-2, tftc-3, cpb-3, crml-1, spn-4, nefr-1, dut-1, sna-2, nse-4, tim-1, W03C9.2, zen-4, T16G12.6, glp-1, lin-35, glh-3, C49F5.6, K12D12.5, mcd-1, deps-1, isw-1, rad-54.L, T24D1.2, orc-1
